REACTOME_INHIBITION_OF_TSC_COMPLEX_FORMATION_BY_AKT_PKB
Mus musculus, MSigDB 2026.2.Mm, Reactome pathways

Inhibition of TSC complex formation by AKT (PKB)

Exact source: R-MMU-165181

Members (5):
- Akt3 (Akt serine/threonine kinase 3)
- Tsc2 (TSC complex subunit 2)
- Akt1 (Akt serine/threonine kinase 1)
- Akt2 (Akt serine/threonine kinase 2)
- Tsc1 (TSC complex subunit 1)
